# 17-alpha,20-alpha-dihydroxypregn-4-en-3-one dehydrogenase [NAD(P)+] activity

Organism: Mus musculus
Source: Gene Ontology annotations
Aspect: molecular function
Evidence codes: IDA direct assay; IEA electronic annotation; IMP mutant phenotype; ISO sequence orthology

Catalysis of the reaction: NAD(P)+ + 17-alpha,20-alpha-dihydroxypregn-4-en-3-one = NAD(P)H + H+ + 17-alpha-hydroxyprogesterone.

Genes annotated directly (3):
- Akr1c18 (aldo-keto reductase family 1, member C18): enables, IDA PMID:15471942; IMP PMID:15471942; IEA; ISO
- Akr1c20 (aldo-keto reductase family 1, member C20): enables, ISO
- Akr1c6 (aldo-keto reductase family 1, member C6): enables, ISO

Identifier: GO:0047006
Synonyms: 17-alpha,20-alpha-dihydroxypregn-4-en-3-one dehydrogenase activity
Parent terms: is a steroid dehydrogenase activity, acting on the CH-OH group of donors, NAD or NADP as acceptor
